Gene list: PMC10483926__F7
Species: Homo sapiens
Database: Harmonizome dataset PFOCR Pathway Figure Associations 2024
Description: Illustration of a hypothetical model in which TgESPs regulate aerobic glycolysis to promote osteogenic differentiation through the Wnt/Beta-catenin signaling pathway (Pathway Figure Optical Character Recognition, )
Study: PMC10483926
Link: https://pfocr.wikipathways.org/figures/PMC10483926__F7.html
Set type: pathway
Association: protein-pathway associations extracted from figures in published literature
Measurement: association by literature curation

Genes (7):
RUNX2, HK2, LDHA, CTNNB1, LRP5, LRP6, LEF1
